# cAMP binding

Organism: Danio rerio
Source: Gene Ontology annotations
Aspect: molecular function
Evidence codes: IBA biological aspect of ancestor; IEA electronic annotation; ISS sequence or structural similarity

Binding to cAMP, the nucleotide cyclic AMP (adenosine 3',5'-cyclophosphate).

Genes annotated directly (2):
- nme3 (NME/NM23 nucleoside diphosphate kinase 3): enables, ISS
- si:dkey-100n23.5 (si:dkey-100n23.5): enables, IEA

Genes annotated directly: enables, IBA (5):
- popdc1 (popeye domain cAMP effector 1)
- popdc2 (popeye domain cAMP effector 2)
- prkar1aa (protein kinase, cAMP-dependent, regulatory, type I, alpha (tissue specific extinguisher 1) a)
- prkar2aa (protein kinase, cAMP-dependent, regulatory, type II, alpha A)
- prkar2b (protein kinase, cAMP-dependent, regulatory, type II, beta)

Identifier: GO:0030552
Synonyms: 3',5' cAMP binding; 3',5'-cAMP binding; adenosine 3',5'-cyclophosphate binding; cyclic AMP binding
Parent terms: is a cyclic nucleotide binding; is a adenyl ribonucleotide binding; is a anion binding
